Phosphate bond hydrolysis by NUDT proteins
Homo sapiens, miEAA, miRPathDB Reactome mature

microRNAs (2):
hsa-miR-323b-3p hsa-miR-6865-3p
